# negative thymic T cell selection

Organism: Gallus gallus
Source: Gene Ontology annotations
Aspect: biological process
Evidence codes: IEA electronic annotation

The process of elimination of immature T cells in the thymus which react strongly with self-antigens.

Genes annotated directly (2):
- GLI3 (GLI family zinc finger 3): involved in, IEA
- SHH (sonic hedgehog): involved in, IEA

Identifier: GO:0045060
Synonyms: negative thymic T lymphocyte selection; negative thymic T-cell selection; negative thymic T-lymphocyte selection
Parent terms: is a negative T cell selection; is a thymic T cell selection
